Transcription factor: ASCL5 (achaete-scute family bHLH transcription factor 5)
Species: Homo sapiens
Database: ChEA3 tissue library, osteoblast
Content: genes co-expressed with the factor in samples of this tissue

Co-expressed genes (300):
SYS1, TYW2, ZNF79, TTI2, NSUN4, RPL29P33, TKT, SPMIP11, TBCC, TMEM183A, ZNF689, TP53RK, ZC3H10, NSMCE3, TSPAN15, TTC5, GALK2, ZNF747, RNF144B, NKAPP1, ZNF35, AEN, SRP54-AS1, TRIM36, KANSL2,
RPUSD2, GSC, BFSP1, ZBED8, NSUN7, CTPS2, DHRSX, SLC29A2, NHEJ1, YARS2, TAC1, KEAP1, KTI12, ZSCAN2, ECSIT, ZNF534, KCNQ1, TIMM10B, MAP1LC3BP1, COMMD7, TTC23L, SIRAL1, KLHDC3, C3orf38, NCOA4,
AC125232.1, DVL2, UBE2Q2P16, BIN1, CLPB, VPS72, BANF1P5, SLC25A38, RITA1, TSPYL3, ZSWIM3, TMEM82, TMEM86A, P2RX6P, OSER1, ERI3, VPREB3, DNAJA2, MOCS3, MRPS31P2, GLP2R, CLP1, CXCL3, EFNA1, HIGD1B,
CPNE1, GTF3C3, NAIF1, DHX30, FAM32A, PATZ1, RP11-65N13.6, AAR2, THRSP, ZDHHC13, CNOT10, ZNF853, GPANK1, RP11-213G2.3, CLCNKB, MCRS1, RMND5B, ACTR5, USP44, FKBPL, OXNAD1, OVCA2, JUP, COG2, RP11-368M16.6,
EMC3, TVP23CP2, DDX28, FARS2, DHX8, SMIM2, SGF29, SCGB3A1, ERVMER34-1, MRPS27, SMPD2, ZKSCAN4, POLR3C, HAUS4, RTN1, RPP38, RASSF10, ADSL, DNAJC18, HDX, HACL1, IL24, XAB2, INTS14, C8orf76,
SIRT4, ZNF784, COMMD5, PDCL, EBI3, FLAD1, UBIAD1, COG8, SNX17, NPRL2, TALDO1, PACSIN3, ZNF48, ASCC1, ING4, DDX52, SINHCAF, SMG8, GDI2, LSG1, PLS1, PSMB5, DRC10, DAZL, MERTK,
ELP3, CHRM4, COX15, SIAH3, ESS2, TFIP11, TIMM29, BTD, RP11-466G12.2, ARPIN-AP3S2, ART5, RP11-300D11.3, RAB34, SPOP, CRBN, ARFGAP2, CCDC71, INTS10, NCF1B, LGALSL, RP11-313M3.1, JMJD4, SENP3, THAP3, HES7,
THAP9, THAP11, SNAP47, ZNF586, SNRNP40, USP9YP13, COMMD10, C1DP1, HEXIM2, PPIAP21, TMEM223, CCDC134, MRPL9, TNFRSF10A, TMEM101, CIAPIN1, AIP, FAM90A4P, SALL2, CDK4, CXCL5, GRIP2, PGGT1BP1, CTD-2192J16.15, PHGR1,
IL20, UNC45A, PSMA5, ECE2, CA7, RBM23, REC114, CORO1B, TEFM, CTA-313A17.5, CASP6, CASP12, MRPL38, OSGEPL1, RPS27P23, RTCB, RP11-147B8.1, UBA2, UBB, LTAP1, PURG, KCNG2, CCL8, C11orf71, ZCCHC12,
TRMO, TST, FZD10, CAMK2N2, ALG12, NDUFA9, STOX1, ALDH16A1, MIS12, MYO16, SMIM24, CFAP144, TAF6L, SEC22A, AC008914.1, VPS25P1, TARBP2, RIMBP3, VPS51, PARS2, INPP5J, WDR70, LRRC47, ATE1, ZNF410,
CAND2, CCDC28B, RPS2P32, MACROH2A2, FBXO38, UBE3D, OR2B6, PDE6B, MRPL49, GFRA3, CACFD1, DHPS, ZNHIT2, MTNAP1, IP6K1, CBX3P5, RP11-496H15.2, TNFSF15, MAP3K1, MARCHF9, GBX2, RP11-126O22.11, NARS2, RAB32, PNKDP1,
OR7E122P, FOXA3, ALG1L8P, HAAO, PREX1, RP11-106E7.1, ISCA2, SNX11, ENPP7P9, METTL2A, KLRC2, CXCL2, IFIT5, BCL2L10, MOCS1, THEM6, CTD-2024I7.1, STK16, CCL7, PSMD13, RP11-395G17.1, STX5, ZNF749, THA1P, ZNF143
